Organism: Homo sapiens
Source: miEAA, miRTarBase mature

microRNAs (17):
- hsa-miR-124-3p
- hsa-miR-15b-3p
- hsa-miR-17-5p
- hsa-miR-183-3p
- hsa-miR-2052
- hsa-miR-2113
- hsa-miR-218-5p
- hsa-miR-29b-1-5p
- hsa-miR-324-3p
- hsa-miR-3661
- hsa-miR-4256
- hsa-miR-4452
- hsa-miR-4750-3p
- hsa-miR-500a-3p
- hsa-miR-5087
- hsa-miR-631
- hsa-miR-93-3p

microRNA set: ANKRD27
